Organism: Sus scrofa
Source: Gene Ontology annotations
Aspect: biological process
Evidence codes: IBA biological aspect of ancestor; IEA electronic annotation; ISS sequence or structural similarity

Genes annotated directly (5):
- AQP1 (aquaporin 1): involved in, IEA; ISS
- PDE2A (phosphodiesterase 2A): involved in, ISS
- PIEZO1 (piezo type mechanosensitive ion channel component 1): involved in, IBA
- PIEZO2 (piezo type mechanosensitive ion channel component 2): involved in, IBA
- SOX9 (SRY-box transcription factor 9): involved in, IEA; ISS

Genes annotated directly: involved in, IEA (26):
BAD, BNIP3, CASP2, CD40, CHEK1, F11R, FAS, GADD45A, IRF1, KCNK4, LOC100624226, LOC100737977, MAP3K1, MAP3K14, MAP3K2, MAPK3, MYD88, NFKB1, PECAM1, TEK, TLR3, TLR4, TLR5, TLR7, TLR8,
TNFRSF1A

GO term: cellular response to mechanical stimulus
Any process that results in a change in state or activity of a cell (in terms of movement, secretion, enzyme production, gene expression, etc.) as a result of a mechanical stimulus.
Identifier: GO:0071260
Synonyms: cellular mechanical stimulus response
Parent terms: is a response to mechanical stimulus; is a cellular response to abiotic stimulus; is a cellular response to external stimulus
